# signaling receptor complex

Organism: Arabidopsis thaliana
Source: Gene Ontology annotations
Aspect: cellular component
Evidence codes: IDA direct assay

Any protein complex that binds a signaling molecule such as a hormone, neurotransmitter, molecular pattern recognition receptor (PAMPs and DAMPS), or an intracellular messenger to initiate a change in cell function.

Genes annotated directly (1):
- APG2 (Sec-independent periplasmic protein translocase): part of, IDA PMID:19207210

Further genes annotated to more specific terms (1):
- AT14A (transmembrane protein, putative (DUF677))

Identifier: GO:0043235
Parent terms: is a protein-containing complex
Child terms with annotated genes: plasma membrane signaling receptor complex (1)
